microRNA set: ferrochelatase activity (GO:0004325)
Species: Rattus norvegicus
Database: miEAA, GO Annotations indirect mature

microRNAs (1):
- rno-miR-210-3p
